# leptin system pathway

Organism: Rattus norvegicus
Source: Rat Genome Database Pathway Ontology annotations
Evidence codes: IDA direct assay; ISO sequence orthology; TAS traceable author statement

Leptin acts on two populations of hypothalamic neurons that express orexigenic (feeding inducing) and anorexigenic genes, respectively. Leptin reduces the expression of genes from the former and enhances the expression of genes from the latter neurons. The leptin mediated response acts primarily via Jak-dependent activation of STAT.

Genes annotated directly (12):
- Lep (leptin): IDA PMID:9070213; IDA PMID:9618284; TAS PMID:11102451; 1 more
- Irs1 (insulin receptor substrate 1): ISO PMID:15316008
- Lepr_v1: IDA PMID:9070213; IDA PMID:9618284
- Irs2 (insulin receptor substrate 2): ISO PMID:15316008
- Lepr_v2: IDA PMID:9070213; IDA PMID:9618284; ISO PMID:17578380
- Socs3 (suppressor of cytokine signaling 3): ISO PMID:17010638
- Jak2 (Janus kinase 2): ISO PMID:15316008; ISO PMID:17010638
- Lepr (leptin receptor): IDA PMID:9070213; IDA PMID:9618284; TAS PMID:11102451; 2 more
- Stat3 (signal transducer and activator of transcription 3): ISO PMID:17010638; ISO PMID:17229951
- Ptpn1 (protein tyrosine phosphatase, non-receptor type 1): ISO PMID:15821101
- Sh2b1 (SH2B adaptor protein 1): ISO PMID:15316008
- Ptpn11 (protein tyrosine phosphatase, non-receptor type 11): ISO PMID:17872473

Further genes annotated to more specific terms (1):
Insr

Identifier: PW:0000363
Parent terms: is a peptide and protein hormone signaling pathway; part of energy homeostasis pathway
Child terms with annotated genes: altered leptin system pathway (4)
